Organism: Homo sapiens
Source: Enrichr library PheWeb 2019
Set type: genes mapped to variants associated with a trait
Resource: http://pheweb.sph.umich.edu/

Genes (28):
- C8orf48 (chromosome 8 open reading frame 48)
- CACNB1 (calcium voltage-gated channel auxiliary subunit beta 1)
- CNTN5 (contactin 5)
- CREBBP (CREB binding lysine acetyltransferase)
- DIAPH2 (diaphanous related formin 2)
- EBF2 (EBF transcription factor 2)
- FAM110B (family with sequence similarity 110 member B)
- GABRB1 (gamma-aminobutyric acid type A receptor subunit beta1)
- HNRNPH1 (heterogeneous nuclear ribonucleoprotein H1)
- IRX3 (iroquois homeobox 3)
- KCNK5 (potassium two pore domain channel subfamily K member 5)
- MCPH1 (microcephalin 1)
- NFATC1 (nuclear factor of activated T cells 1)
- NR4A2 (nuclear receptor subfamily 4 group A member 2)
- NRXN3 (neurexin 3)
- PGCKA1 (PDCD10 and GCKIII kinases associated 1)
- POLN (DNA polymerase nu)
- PPP5D1P (PPP5 tetratricopeptide repeat domain containing 1, pseudogene)
- PRCC (proline rich mitotic checkpoint control factor)
- RELL1 (RELT like 1)
- RUFY1 (RUN and FYVE domain containing 1)
- SCAPER (S-phase cyclin A associated protein in the ER)
- SLC25A23 (solute carrier family 25 member 23)
- SLC8A2 (solute carrier family 8 member A2)
- TMEM266 (transmembrane protein 266)
- UBXN2B (UBX domain protein 2B)
- VCX3A (variable charge X-linked 3A)
- ZNF710 (zinc finger protein 710)

Gene list: Septicemia
